Organism: Mus musculus
Source: MSigDB 2026.2.Mm, GO biological process

Members (10):
Aurkb, Cdk2, Cdk9, Jak2, Pias4, Prkaca, Rnf4, Sirt6, Spi1, Vcp

Gene set: GOBP_NEGATIVE_REGULATION_OF_PROTEIN_LOCALIZATION_TO_CHROMATIN
negative regulation of protein localization to chromatin
Exact source: GO:0120186
